# GOMF_CCR_CHEMOKINE_RECEPTOR_BINDING

Organism: Mus musculus
Source: MSigDB 2026.2.Mm, GO molecular function

CCR chemokine receptor binding

Members (54):
- Ccl1 (C-C motif chemokine ligand 1)
- Ccl11 (C-C motif chemokine ligand 11)
- Ccl12 (C-C motif chemokine ligand 12)
- Ccl17 (C-C motif chemokine ligand 17)
- Ccl19 (C-C motif chemokine ligand 19)
- Ccl2 (C-C motif chemokine ligand 2)
- Ccl20 (C-C motif chemokine ligand 20)
- Ccl21a (C-C motif chemokine ligand 21 (serine))
- Ccl21b (C-C motif chemokine ligand 21B (leucine))
- Ccl22 (C-C motif chemokine ligand 22)
- Ccl24 (C-C motif chemokine ligand 24)
- Ccl25 (C-C motif chemokine ligand 25)
- Ccl26 (C-C motif chemokine ligand 26)
- Ccl27a (C-C motif chemokine ligand 27A)
- Ccl3 (C-C motif chemokine ligand 3)
- Ccl4 (C-C motif chemokine ligand 4)
- Ccl5 (C-C motif chemokine ligand 5)
- Ccl6 (C-C motif chemokine ligand 6)
- Ccl7 (C-C motif chemokine ligand 7)
- Ccl8 (C-C motif chemokine ligand 8)
- Ccl9 (C-C motif chemokine ligand 9)
- Ccr2 (C-C motif chemokine receptor 2)
- Ccrl2 (C-C motif chemokine receptor-like 2)
- Cnih4 (cornichon family AMPA receptor auxiliary protein 4)
- Creb3 (cAMP responsive element binding protein 3)
- Cx3cl1 (C-X3-C motif chemokine ligand 1)
- Cxcl13 (C-X-C motif chemokine ligand 13)
- Defb1 (defensin beta 1)
- Defb10 (defensin beta 10)
- Defb11 (defensin beta 11)
- Defb14 (defensin beta 14)
- Defb15 (defensin beta 15)
- Defb2 (defensin beta 2)
- Defb3 (defensin beta 3)
- Defb33 (defensin beta 33)
- Defb34 (defensin beta 34)
- Defb37 (defensin beta 37)
- Defb38 (defensin beta 38)
- Defb39 (defensin beta 39)
- Defb4 (defensin beta 4)
- Defb40 (defensin beta 40)
- Defb5 (defensin beta 5)
- Defb6 (defensin beta 6)
- Defb7 (defensin beta 7)
- Defb8 (defensin beta 8)
- Defb9 (defensin beta 9)
- Jak1 (Janus kinase 1)
- Msmp (microseminoprotein, prostate associated)
- Nars1 (asparaginyl-tRNA synthetase 1)
- Nes (nestin)
- Nup85 (nucleoporin 85)
- Stat1 (signal transducer and activator of transcription 1)
- Stat3 (signal transducer and activator of transcription 3)
- Xcl1 (chemokine (C motif) ligand 1)

Exact source: GO:0048020
